Disease: Treacher Collins syndrome 2
Species: Danio rerio
Database: Alliance of Genome Resources disease annotations
Description: A Treacher Collins syndrome that has material basis in heterozygous mutation in the POLR1D gene on chromosome 13q12.
Identifier: DOID:0080790
Synonyms: POLR1D-RELATED CONDITION; TCS2
Parent terms: is a autosomal recessive disease; is a Treacher Collins syndrome
Evidence codes: IEA electronic annotation

Associated genes (2):
- polr1c (RNA polymerase I and III subunit C): implicated via orthology, IEA based on RPC40 (Sce)
- polr1d (RNA polymerase I and III subunit D): implicated via orthology, IEA based on POLR1D (Hsa), Polr1D (Dme), RPC19 (Sce)
